# SKIV2L2

Organism: Homo sapiens
Source: Harmonizome dataset Pathway Commons Protein-Protein Interactions
Set type: interacting protein
Association: protein-protein associations from low-throughput or high-throughput protein-protein interaction data
Measurement: association by data aggregation

superkiller viralicidic activity 2-like 2 (S. cerevisiae).  (NCBI Entrez Gene Database, 23517)

Genes (1850):
RPS25, LARS1, RBM28, TMEM160, NDC80, HNF4A, POLR2H, EIF3M, PTBP2, NUDT21, ARGLU1, HCFC1, FLCN, GTF2E2, PRRC2A, THAP1, GRWD1, SDAD1, S100A9, POLR3B, NACA, PRCC, XAB2, POP5, ATG7,
DPY30, HDAC6, LONP1, CORO1C, DNAJC7, CRTC3, WDR77, EIF4G1, BRAF, PSMA6, HBA2, PDF, PSMD3, IGF2BP2, ATP1A2, BMP2K, RNPS1, PKN2, R3HCC1, DAZAP1, MCCC1, DDX21, SNRPD3, MGME1, CAMKK1,
PPID, HPSE, DIS3L2, RTCB, PRP4K, KIF4A, MATR3, SLC1A3, SF3B2, PSMA3, RPS28, PATL1, SYNE1, PFKP, EIF2S3, TCEANC2, ZNF326, SKA2, KRT31, PNO1, TAF15, PNKP, MPO, RPL10, MACROH2A1,
ANKHD1, HSPA9, GPATCH4, GDF10, LRPPRC, ULK3, RPL23A, NOM1, SACK1H, PDHA1, SNRPG, FUS, KBTBD6, CARD10, NRG1, STAG2, LAMA5, NOP14, ORC3, HNRNPL, KRT19, VPS33A, TOP2A, SMARCE1, ILF2,
PHB2, H1-2, RFC1, NAA15, DHRS2, PBX2, TNPO1, VCAM1, RPL10L, EEF1D, GIGYF2, DMAP1, PRDX3, PHGDH, LGMN, CHLSN, SMARCC1, CLASP2, RNASE3, RIF1, YWHAG, DHX30, TCERG1, RNASEH1, DDX41,
LSM2, ATAD3A, TMOD3, SRSF7, RAVER1, GULP1, TBC1D22A, RICTOR, SEPTIN7, GAK, CALM1, PPHLN1, PSMD9, RPS29, UPF1, TPR, INTS3, GOLGA7, SF3B4, ACAT1, JUP, SH3RF1, DDX56, RANBP2, CSNK2A1,
STAB1, RBM3, TBC1D19, ZNF638, NELFB, NDUFS3, CSTB, EXOSC3, MACF1, USP39, EIF3L, EXOSC8, S100A10, UBR4, DDX19A, OGT, XRCC5, MTMR12, MARCKSL1, SFPQ, ACTC1, PPP2CB, SDHB, EXOC2, ARPC3,
ARF5, MAP4, EIF3B, CSTF2, PCCA, HPRT1, TNPO3, DNAJC10, TUBB, ZRANB2, SNRPD1, ACP1, KIAA1671, TNFAIP2, MYH9, POLR2D, ITPK1, PSMD12, DOCK11, PSMD13, TBC1D15, AFDN, UBC, CBR3, IRS4,
CYLD, XPO1, DDX27, SAFB2, MAP2K1, DAP3, DDX18, ABCF3, TUBGCP2, GPRC5A, CDC42, MSH6, PES1, ZNF510, BCLAF1, SYNCRIP, MRPS18C, XRN1, EIF4A3, ANKLE2, RPS26, CLU, ELF1, ABLIM1, PRKAA2,
TBC1D4, TCP1, DEPDC7, MRPS14, TUBB4B, KRT7, PRMT5, HCFC2, CKAP2, CDK17, KRT81, FAR1, RPS6KB2, HSPA5, GABARAPL2, CHMP2A, SEPTIN2, SRSF1, RBBP5, SOX2, VCL, CPSF7, PPP2CA, KCTD12, SEC24B,
RACK1, VIM, XRN2, TUFM, GRK5, RBM39, DNAJA1, NCKIPSD, SMC2, RUVBL1, KRT80, KHDRBS1, CAPZB, DHX9, SCAF8, RPS8, SLIRP, UBA5, WDR18, NUDC, SLC2A1, MRPL15, TF, LARP4B, CDK18,
ATP5ME, PSMC3, AGBL1, RBBP4, CELF2, MKI67, DBR1, AKR7A2, POLD1, PARVA, CAPNS1, CHEK1, GNB3, PRKDC, TECR, LRRC47, EHHADH, CCDC59, PRKAB2, TPI1, SRP68, PAFAH1B3, SUGP2, RPA2, C1QBP,
PSMD1, POLD2, CAPN1, PTCD1, ATP5F1B, ACTR2, PRKAA1, KRT77, SRPRB, NUP107, TFB2M, CHMP4B, ORC2, SPATS2L, EIF2D, RPL8, MIF, USO1, MARK1, KRT1, RBMXL1, POP1, NSUN2, ZC3H15, SYK,
SSUH2, RPS10, CDC25C, RPS18, PELO, GOLGA2, IRS2, HBG1, RPL24, MAST2, GNL3, DDX5, SNRPD2, NCAPH, TUBB6, RBM26, PUS1, TSG101, CCT4, UBE2N, GRSF1, PPP2R1B, SP1, ADD3, S100A8,
SNW1, HEXIM1, DDX1, CHTF18, DDX50, REEP4, GRPEL1, NELFE, ZC2HC1A, RPS20, CACYBP, SERTAD3, RPN1, PLK1, COPB1, EXOSC4, TP53BP2, SPEN, ACTL6A, RPS23, SNX3, PRKCD, RBM17, RUVBL2, ARID1A,
CTNND1, SRSF11, PRSS3, NIBAN2, PPP2R5C, GTF3C2, SLC25A5, EHD4, RAB5C, CLTC, SLC25A3, CHD4, ACOX1, TAGLN2, KRT10, HSPH1, UTP14A, RALY, PATZ1, GOLGB1, HSD17B4, ASNS, H1-4, PSMB1, GP1BB,
POLR2E, RPP30, NFATC2IP, TPD52L1, NCAPD3, EIF3D, ACOT9, AK2, ACO2, TRMT61B, RPP38, BUB1, PKM, PIK3R2, CDK3, NIPBL, SCAF11, ANXA7, MYO15B, TUBA1C, DDX24, RPS3A, RBM45, TUBGCP4, PGAM5,
APEX1, ACACA, SNAPC4, ZYX, TBC1D1, RECQL4, RANBP1, SYMPK, SRPRA, COPA, BCKDHA, UBAP2L, COL17A1, SORBS1, BAZ1A, GIGYF1, NME1, PRR14L, PDLIM7, YAE1, NOC4L, SGO2, CAPZA1, CUL3, ECT2,
NFKB2, DDX28, FLNC, CLTCL1, KNL1, BLTP3B, MRPS2, CNOT10, HIP1, MAPK14, ERCC1, KIFC1, SMARCAL1, CPT1A, IGF2BP1, SRRM2, LAS1L, PEG3, DDX3Y, COPG1, SHMT2, ENO1, SMN2, MARK4, RAD18,
RBM15, CHERP, FAF1, NOB1, NUP155, RPS6KA4, ABCE1, RECQL, RFC5, PSMC2, C19orf53, MYB, TTN, DDX6, DDR1, EBNA1BP2, UNC79, SUMO2, MRPS23, GSK3A, CNBP, DDB1, TRAP1, CNOT1, CLTA,
NUSAP1, SRP9, SMARCA5, PLEKHA5, SF3B1, EEF1G, YWHAZ, EDC4, ZC3H4, RPS13, AIMP1, U2AF2, APOA1, DLST, R3HDM1, HNRNPH2, NDUFA2, MAP3K2, UBA52, MRPS18B, CSTF1, MRE11, CDC20, ADAMTSL4, EDC3,
ELAVL1, EMG1, TRMT112, EXOSC5, CDK16, CHMP4C, KEAP1, CWC27, EIF3F, DSC1, CSE1L, RPL13, HSPA12A, YARS2, SERPIND1, API5, HIP1R, BRD8, RPSA, INTS8, RPS15, RPS6KA1, H3-3A, TNRC6B, H2BC21,
RPL17, POLR3D, RPS27L, TUBA4A, SUB1, HLA-B, BUB1B, DECR1, HNRNPUL1, GNL2, EIF2S1, PPP1CB, VAPA, CAMK2D, SACK1B, DCD, DGAT2L7P, BYSL, KLC2, PARP1, YWHAB, TSN, MDH2, FASTKD2, FBL,
PICALM, AMPD1, LYAR, PCMT1, VDAC1, MED12, UBE2M, FUBP3, PC, CCAR1, PLG, TSLIG3A, TRMT61A, RPLP1, UTP23, RAB10, POLR3C, ECH1, HNRNPA1, RALGPS2, LYPLA1, NEDD4, PPM1D, RARS1, HSP90AA2P,
ACTB, DDX55, MICU1, TARDBP, RBM12, SEPTIN9, GSK3B, EXOSC10, ALB, PCBP2, RPL7L1, SHROOM3, RPS15A, GNAI3, PSPC1, PKP2, RAF1, NAV1, RPL30, MDN1, RPS27, GEMIN5, NCKAP1, CTCF, EPS15,
DHX15, SHC1, RPUSD3, MRPL9, ERLIN1, EPN1, AFG2A, CAD, IQGAP1, EWSR1, LGALS3BP, VDAC2, HSDL2, DUT, DDOST, KCNH2, CCDC124, CKAP4, PUS7, DSP, NOP9, MPHOSPH6, DHX38, AURKA, SLC25A6,
ANKRD17, POLR2B, ALDH18A1, TBK1, RNMT, NARS1, DUS3L, ALDH3A2, CNOT3, SAMD4B, DLAT, QARS, FEN1, LMNA, EIF3I, LDHA, ANXA1, KIDINS220, EIF4A1, TEX10, NCAPD2, MARS1, PSMC6, RPL32, SKA1,
RPS3, DYNC1I2, XPO5, CELF1, SUPT16H, G3BP2, HNRNPD, ETV6, PCBP1, TBC1D22B, AUH, STAT5B, TAF10, PNPLA6, TRMT6, GUF1, ZNF30, FARP1, VPS33B, AKAP1, SF3B5, YWHAH, HNRNPH3, LYZ, TRIM28,
MSN, RSL1D1, CDKN2AIP, FHOD1, YLPM1, ESF1, RPL27, SLC27A2, NUF2, SRSF6, U2AF1, CDC42EP1, MOB4, NELFA, MCM2, DDX54, HNRNPA2B1, RBMX, KRT8, PPT1, PLCD3, GATAD2A, UTP3, SRSF4, IMMT,
S100A7, SEC61B, MBNL1, DIDO1, TUBB1, PARVB, NDUFS1, NIPSNAP1, PDIA6, PDXK, AP2M1, MEMO1, ZC3HC1, MSH2, HADHB, PWP1, MRPS15, SNX2, SNRNP200, HSPD1, PRH2, HNRNPLL, DNAJC13, HDAC5, CLIC1,
EEF2, BRD7, STK4, RRP1, LLGL1, IGHA1, MED12L, PRPF31, CHCHD1, GRB2, RCN2, SPI1, FANCD2, DARS2, H1-0, TRUB1, ALKBH5, MAGEE2, ZBTB7C, RPL3, CDC16, COPG2, HSPB1, ATG4B, HNRNPC,
CDC73, MRPL12, LGALS1, HELLS, SIK2, TNK2, LSM4, WBP2, STK24, HSP90AB1, CAVIN1, COXFA4, DDRGK1, NXF1, RNF17, RPL35, NSMAF, USP54, RO60, PRMT1, KRT16, RBM25, CCT3, RBM27, SPR,
PPFIBP1, NUCLEOLIN, CCNB1, BRIX1, TUBA1B, YWHAE, FLG2, RBBP7, PGD, EPB41L1, LDHB, PPIG, KRT2, HIRA, KRT6B, SFI1, RPL31, C18orf32, SRSF10, LSG1, PSMB2, ARPC4, HDAC4, ANXA2, ACSM3,
XRCC1, APOB, ARCN1, NPM1, LRRC40, NAT10, BRD4, GARRE1, PSMA1, HS2ST1, RPL23, HSP90AA1, SIPA1L3, PTRH2, KRT33B, RBBP6, PBXIP1, MAP7, SMARCAD1, NUFIP2, ARRB1, HNRNPAB, MED16, TIA1, PECR,
PRPF3, ETF1, VCP, RRBP1, AKAP8, NQO2, RBM14, VAMP8, AHCY, EHMT1, FIP1L1, UCK2, DYNC1H1, EIF6, NOP2, SUPT5H, SNX12, ZFP91, MAPK8, TUBGCP3, HARS2, HMGB2, MPG, PIM1, LRWD1,
RPS2, TSR2, MTHFD1, BRD2, PLRG1, SIRT7, HLTF, TNIK, EIF4E2, EIF3H, TTR, PRRC2C, BANF1, NUP214, NTPCR, METTL17, DDX19B, PPM1H, SMC1A, YBX3, YEATS4, KDM1A, EIF4B, GRIP1, DBN1,
MOGS, HDAC2, GALK1, KIF21A, CAND1, PRPF8, H1-10, KTN1, RPL36, FLNB, MCM5, KLC4, MRPL19, PSMB6, FNIP1, RFX1, DRG1, CSNK1A1, ERH, H2BC13, IK, NUP93, SPTAN1, SON, HSPA4,
CLK2, PUF60, ACLY, STRN, HMGA1, SMARCA4, DENND4C, GTPBP10, APOC1, SEC24C, SNU13, FSCN1, TEFM, VARS1, PARD3, MRPS16, RAB11FIP1, ASCC3, PYCR3, RAMAC, QKI, COPB2, MRPS9, TSC2, RPL4,
DIAPH1, RPL26, PRKAB1, TSLIG3B, AQR, RPS4X, SARS1, MAP2K2, AGFG1, INPPL1, KRT75, IPO9, EMD, RANBP6, PRDX1, LSM6, SF3A2, EML4, IMP3, RASAL2, NEK9, GTF2I, AZU1, GNAS, NELFCD,
H1-5, KIAA0930, CTNNA1, POLR1A, NUP188, DHCR24, LIMS1, GTPBP3, RRP12, GCN1, SMARCD1, POLR1G, ANAPC7, UBL4A, CPSF1, SND1, ATXN2L, GEMIN4, MVP, NOP53, H1-1, PLOD1, SLC3A2, RPL38, VTA1,
EIF5B, FTSJ3, ASF1A, USP8, ADNP, PRSS1, TWF1, BOLA2, PSMA7, GNB1L, KIF1C, TANC2, LMNB1, SMCHD1, PPP1CA, NIPSNAP2, RPS9, KRT13, PPP2R2A, ZFP36L2, TFAM, BMI1, RAD21, PNP, MRPS35,
USP7, YWHAQ, PTCD3, CCT6A, IMPDH2, PNN, PCNT, MARK3, CBX3, GEMIN6, SERPINB12, AARS1, MICU2, RPL27A, MTDH, PPIL4, SMC4, PSD4, EEF1A1, TSR1, PI4KB, RPL28, TMEM214, APRT, PTK2B,
RPL6, PIN1, PSMD2, INTS6, MAGT1, ATG3, CDCA4, SNRPA, POLR2A, THOC2, GTF3C4, POLR3E, CRKL, RBM22, KYAT3, QTRT2, DNMT1, GSTP1, NPLOC4, HNRNPK, CDK9, H2AZ2, SPEF2, RPL11, PRKCI,
SNRPB, TIAL1, EIF4G2, STOM, TFPI, RPL18, CALR, BLVRB, PRDX6, ARHGEF1, RPS14, EXOC5, LSM3, EED, H1-3, ACTR1A, CKB, PTPN11, TUBG1, CNP, DYNLL1, TMEM109, RPN2, PSMA4, TIAM1,
MAP2K7, TRMT2A, EIF3K, CALCOCO2, PLOD3, HUWE1, CCT2, NKRF, TRA2B, IGHG1, SIN3A, NUMA1, PSTPIP2, GLRX3, TTC28, MAP2K4, RXRB, RPS6KA3, ATP5F1A, EEF1A2, PUM1, PRKAG1, SCRIB, ITGB1, DST,
MPHOSPH10, COBLL1, CCDC86, PMVK, TRIM29, AP2A1, KRT24, FLOT1, HNRNPU, RPS5, PRPF19, SORBS2, CCT7, NIP7, CIRBP, ALYREF, DDX3X, CWF19L1, RPL18A, INTS1, CPSF4, MRPS28, KARS1, RAB11FIP2, LARP1,
RPS24, LRRC59, SRP14, SQSTM1, TSLIG2, EIF4A2, HNRNPDL, CHD1L, RPS6KA6, PPP1CC, KRT14, EIF3C, RBM42, CNN3, ERI1, RAPGEF6, EPB41L2, PIK3C2A, ASPH, STMN1, WDR33, CHCHD3, CDK2AP1, STAM, NONO,
EIF4E, EPRS1, BTAF1, PTPN13, FASN, ELP1, LIN7C, CUL1, KANSL1, YBX1, PSMC1, NCOA7, PPA1, BAD, TP53BP1, GTPBP1, TJP2, HSPA8, ACACB, RPS12, DDX39A, CCT8, PSMD11, NADK, SNRNP40,
RPS6, DNAJC9, ZC3HAV1, APOE, SRSF9, ITGB4, ENO2, TUBB2A, HSPE1, TFG, DNM1L, PKP3, PTPN14, SH3RF3, PRDX2, EXOSC9, UNC80, PPIA, MAPK11, CAMKK2, GAR1, PPP2R5D, SMC3, ENAH, ITSN2,
SLTM, R3HDM2, GTF3C5, EEF1B2, ZCCHC8, UFL1, KPNB1, HEATR1, NUP205, RAP1B, RPS19, RPL10A, RRS1, GTF2B, HADHA, SART3, SRGAP2, ABCF1, NSF, RPS4Y1, PABPN1, RTRAF, EIF5A, SUGT1, ACTR3,
RASAL3, STK10, BZW1, RPL37, SRSF2, HDLBP, STBD1, CLINT1, RPL13A, DDX23, PTGES3, HIC2, MRPL40, PABPC1, LIMA1, HMGB3, MRTO4, RCC1, PDCD6IP, FER, FUBP1, HNRNPR, MCM3, BAG2, NOP56,
ILF3, IPO7, EIF3E, COA6, PTBP1, THRAP3, FLNA, PTBP3, TBL1XR1, DHX16, MTA2, EXOC4, MARCKS, CLPB, SMARCB1, TRIM21, EIF4H, PPME1, MCM6, ATP5PB, SETD2, POLD3, DIS3, PALS2, PABPC4,
NBN, EPPK1, COLGALT1, CDC27, BAG4, DTYMK, CAPG, DNAAF4, DHX57, MRPL18, RAB35, NAPA, KIF11, TTLL12, SEC24A, GFAP, MPP2, PLEC, CDC5L, ROCK2, HNRNPA3, SERTAD4, MOV10, NAA38, HSPA7,
SDCBP, PSMA5, CTSD, GABARAP, STRIP1, SH3PXD2A, DMTN, CTPS1, ME2, TRIP13, FAM120A, RBM10, ACTBL2, EIF2S2, SEC23A, RAP2B, GAPDH, SRSF5, CCNT1, AIFM1, CWC15, RPF2, TOX4, AZI2, HSP90B1,
MAP3K11, PPP2R5E, TOP1, AGRN, ATP5F1D, NUP88, SETX, RPA3, GVINP1, NARS2, KRT15, EXOSC7, PKN1, HEBP1, KRT9, RPL12, USP10, CDC23, SF3A3, RPS17, FARSB, RANGAP1, KRT6A, AP2S1, CBL,
EXOSC6, RPLP0, LAD1, DIS3L, JUN, RTKN, VPS36, ELF2, HSPA6, HK2, ITGA4, EPS15L1, TMPO, HNRNPM, RPS21, KCNAB1, EEF1E1, DDX42, RCBTB1, HSPA1B, CLASP1, SRP72, SNRPB2, MTA3, YTHDC2,
HGS, PFDN2, MYO18A, MYH10, SRRM1, CYFIP2, SURF4, SRRT, GPC4, IKBKE, CSTF3, HSPA1L, SDHA, AURKB, MRPS11, VARS2, TJP1, VPS51, MAPK1, FMR1, ZCCHC3, GPKOW, PRPF4, PRPF40A, RPS4Y2,
TARS1, LUZP1, SGO1, HAT1, PHLDB2, TERF2, PRDX4, RTCA, SCYL2, PRKCZ, TARS2, WDFY3, AIMP2, PARP8, SKA3, CRYBG1, ACTN4, FAU, CMSS1, STAT3, KRT71, MCM4, WNK1, STK3, FGFBP1,
THBS1, NME2, ARL2, SSB, MARK2, SEC23B, NOP16, H3-4, ANAPC1, DOCK8, RPL7, STK33, UNC45A, EGFR, CMYA5, GMPPA, MYL6, NUDT1, UBE2NL, ARAF, UCHL5, DDX47, RCOR1, RPL7A, RCC2,
KRT73, KRT32, HRNR, OXSR1, RAB3GAP2, CWF19L2, FERMT3, YES1, TXN, TP53, GPC6, DIMT1, CEP170, KHSRP, MAD1L1, IGLC1, SF3B3, KRT78, MRPS17, LUC7L3, RAD50, ESYT1, FN1, SERBP1, YTHDF3,
RFX5, SUMO1, AAK1, DCTN2, SF3A1, H2AC4, MRPS34, RPL36A, PIP4K2A, NOLC1, PSMC4, FERMT1, CFL1, UBL5, CPSF6, IARS1, NMT1, VASP, RNF32-DT, SREK1, CEP170B, NOC3L, RFC2, RFC3, BUB3,
ZNF787, SHKBP1, PDCD10, LIG3, TTC9C, EPB41L3, STRN4, PFN1, RBM7, DDX46, RPA1, SRP54, PPP2R2B, LSM7, KCNAB2, NF1, RPL37A, CAT, MRPS7, PPP4C, BCAP31, SLMAP, HBS1L, LUC7L, GANAB,
HDAC7, TFRC, DDB2, POLRMT, UTP18, POLR3A, NUDT16L1, GPS2, RPL19, PHF5A, LSM1, DDX39B, STON2, KRT18, HACD3, HAUS7, EIF2B4, NOA1, CTSH, PDPK1, CRTC2, CNOT12, DNM2, MCM7, HNRNPH1,
SMARCC2, ABT1, DENND4A, TAF5L, ESYT2, RPL14, EPS8L2, CAMK2G, CHD8, TIMM50, DSG1, CBS, RPL26L1, PRPF6, HDAC1, GLA, PARP2, TRA2A, SEH1L, TDRD5, SMU1, GTF3C1, HSD17B10, HEXIM2, PPIL1,
PI4KA, RAC2, XRCC6, EIF3G, CKAP5, RACGAP1, LIN28B, BCAS2, PSME3, TANK, MET, SNRPC, PAICS, DECR2, MRPL41, LSM14B, MACROD1, PUM3, MELK, SCAF4, POLG, WDR36, UTRN, ZC3H11A, PEG10,
PFKM, IGF2R, BAIAP2, RAC1, VIPAS39, IST1, FANCI, UBE2S, EPB41L5, CCT5, PAK4, EXO1, YARS1, BID, RPS7, ZFR, SART1, GSDME, LARP4, AGAP3, ARFIP1, LMO7, HNRNPUL2, CAVIN3, IGF2BP3,
ATP5PO, HP1BP3, TLN1, AP2B1, G3BP1, RPS16, GART, SNRNP70, ZC3HAV1L, MED4, PSMA2, TUBB3, U2SURP, NUP210, PFKFB2, SEC31A, FGA, PCM1, PRKCA, AMPD2, CYCS, MED1, HNRNPA0, RPL15, NCOR1,
CSDE1, EHD1, GAPVD1, BMS1, RAN, MYL4, POLDIP3, CHD3, PDHB, CPSF2, EFTUD2, GMPS, COPS5, KRT85, DYNC1LI2, KRT6C, UMPS, CD2AP, MCCC2, CTSG, SUPV3L1, SOX15, STRAP, IDS, C8orf33,
MNDA, CDK1, CAPRIN1, SENP3, SPTBN1, THOC6, EIF3A, HTATSF1, FXR1, DENND1A, NACC1, RBMXL2, YTHDF2, SRSF3, DROSHA, UPF2, COASY, POLR2C, RBM19, KIF2C, FKBP4, RFC4, SSRP1, TBL2, NSUN5,
TRIM32, EXOC7, RNF130, TBC1D5, ACOT8, LUC7L2, BUD31, SLK, MRPS26, ERCC6L, RARS2, TNK1, IFI16, PSMC5, KLB, CACNA2D2, KRT17, DYNC1LI1, POLR1C, MRPL11, UBN1, NOC2L, MRPS12, ARHGEF2, HNRNPF,
PPP2R1A, ANXA11, PCCB, RPL21, TRMT1L, CSNK2B, DOCK5, GSTK1, MYBBP1A, FOXO3, KSR1, TOMM34, PRKAG2, EEA1, MRPS27, TLN2, PPFIA1, POLR2I, SNRPF, PNMA1, STRN3, NQO1, ATP5PD, ARG1, H4C6,
SSR4, HKDC1, HMGB1, HBG2, RPL5, ERAL1, DARS1, ESD, HBZ, BUD23, KIF1B, LRRC1, LSM12, CTR9, PTPN23, SRM, RPS11, P4HB, PLEKHA7, ATP5F1C, ANAPC2, TRIM25, SCAP, MTFMT, KRT5,
A1CF, USP24, MSH3, ATIC, COL8A1, SF1, LENG9, ITGA5, PYCR1, PPIH, CCDC6, SNRPE, CTSA, PCBD1, EXOSC2, RPL22, SNRPA1, TPX2, SSBP1, SAR1B, MRM1, EXOSC1, NAP1L1, RBM4, DHX8,
TRRAP, KPNA2, PPP1R10, MRPS31, RPLP2, CPSF3, ANLN, DKC1, DDX17, HBE1, SGPL1, MRPL48, NUDT16, WRNIP1, CCDC88C, PPP2R2D, SIK3, AHNAK, AP1B1, SAMD4A, POFUT2, ADD1, TGM4, IPO5, LSM14A

Link: http://www.ncbi.nlm.nih.gov/gene/23517
